Set: neuromast deposition
Species: Danio rerio
Database: FishEnrichr library Phenotype GeneRIF Predicted zscore
Set type: genes predicted for the term from their co-expression with genes already linked to it

Genes (77):
ackr3b, ajuba, akt2, amotl2a, angptl2b, arf1, atoh1a, bmp2a, cdh2, cdon, col18a1a, crabp2b, creb3l2, cxcl12b, cyp17a1, dld, dlx3b, dlx5a, ednraa, efnb2b, elovl4b, ephb4b, fgf10a, fgf10b, fgfr1a,
foxc1a, frem1b, fzd2, fzd7a, gdf6a, gfi1aa, gli2a, hes1, hey1, hmcn2, igf2bp1, ism1, itga8, jam3b, kcng4b, kremen1, krt8, lamb1a, lfng, meox1, mespaa, msrb3, myf5, myo6b, myod1,
ndrg1b, net1, nog1, nrarpa, otol1a, pard6gb, pax2a, pcdh18b, pcsk5a, plod1a, rbm24a, rhol, s100s, six1b, slc17a8, smo, sox21a, spns2, srgap2, tbx2b, tfap2a, tmc1, tmc2a, wls, wnt5b,
yap1, ybx1
